anterior lateral line placode
Danio rerio, FishEnrichr library Phenotype GeneRIF Predicted zscore

Set type: genes predicted for the term from their co-expression with genes already linked to it

Genes (100):
- ackr3b (atypical chemokine receptor 3b)
- actl6a (actin like 6A)
- ajuba (ajuba LIM protein)
- alcamb (activated leukocyte cell adhesion molecule b)
- arf1 (ARF GTPase 1)
- bmp2b (bone morphogenetic protein 2b)
- bms1 (BMS1 ribosome biogenesis factor)
- cdkn1ca (cyclin dependent kinase inhibitor 1Ca)
- cdx4 (caudal type homeobox 4)
- cemip2 (cell migration inducing hyaluronidase 2)
- cers2b (ceramide synthase 2b)
- crabp2b (cellular retinoic acid binding protein 2, b)
- cxcl12b (C-X-C motif chemokine ligand 12b)
- cyp26c1 (cytochrome P450 family 26 subfamily C member 1)
- cyp2aa9 (cytochrome P450, family 2, subfamily AA, polypeptide 9)
- dla (deltaA)
- dld (deltaD)
- dlx2a (distal-less homeobox 2a)
- dlx3b (distal-less homeobox 3b)
- dlx5a (distal-less homeobox 5a)
- dpy30 (dpy-30 histone methyltransferase complex regulatory subunit)
- e2f7 (E2F transcription factor 7)
- efnb2b (ephrin B2b)
- elavl1a (ELAV like RNA binding protein 1a)
- ephb4b (eph receptor B4b)
- ewsr1a (EWS RNA binding protein 1a)
- fbl (fibrillarin rRNA 2'-O-methyltransferase)
- fezf2 (FEZ family zinc finger 2)
- fgf3 (fibroblast growth factor 3)
- fgf8a (fibroblast growth factor 8a)
- fgfr1a (fibroblast growth factor receptor 1a)
- foxc1a (forkhead box C1a)
- frem1b (Fras1 related extracellular matrix 1b)
- fzd7a (frizzled class receptor 7a)
- fzd7b (frizzled class receptor 7b)
- gar1 (GAR1 ribonucleoprotein)
- gbx2 (gastrulation brain homeobox 2)
- gli2b (GLI family zinc finger 2b)
- gpc4 (glypican 4)
- gsc (goosecoid)
- hdac1 (histone deacetylase 1)
- her8a (hairy-related 8a)
- hes3 (hes family bHLH transcription factor 3)
- hoxd4a (homeobox D4a)
- hspb1 (heat shock protein family B (small) member 1)
- id1 (inhibitor of DNA binding 1, HLH protein)
- igf2bp1 (insulin like growth factor 2 mRNA binding protein 1)
- irx7 (iroquois homeobox 7)
- ism1 (isthmin 1)
- jam3b (junctional adhesion molecule 3b)
- kri1 (KRI1 homolog)
- krt8 (keratin 8)
- lamb1a (laminin subunit beta 1a)
- lfng (LFNG O-fucosylpeptide 3-beta-N-acetylglucosaminyltransferase)
- lft1 (lefty1)
- meox1 (mesenchyme homeobox 1)
- metap2b (methionyl aminopeptidase 2b)
- myf5 (myogenic factor 5)
- naca (nascent polypeptide associated complex subunit alpha)
- net1 (neuroepithelial cell transforming 1)
- neurog1 (neurogenin 1)
- nkx2.7 (NK2 transcription factor related 7)
- nog1 (noggin 1)
- nom1 (nucleolar protein with MIF4G domain 1)
- nop10 (NOP10 ribonucleoprotein homolog (yeast))
- nucleolin (nucleolin multifunctional protein)
- olig4 (oligodendrocyte transcription factor 4)
- otx2a (orthodenticle homeobox 2a)
- panx1a (pannexin 1a)
- pard6gb (par-6 family cell polarity regulator gamma b)
- pcdh18b (protocadherin 18b)
- pes1 (pescadillo ribosomal biogenesis factor 1)
- plod1a (procollagen-lysine, 2-oxoglutarate 5-dioxygenase 1a)
- prim1 (DNA primase subunit 1)
- rax (retina and anterior neural fold homeobox)
- rbmx (RNA binding motif protein X-linked)
- ror2 (receptor tyrosine kinase-like orphan receptor 2)
- rpl36 (ribosomal protein L36)
- rps19 (ribosomal protein S19)
- ruvbl2 (RuvB-like AAA ATPase 2)
- sae1 (SUMO1 activating enzyme subunit 1)
- sec31a (SEC31 homolog A, COPII coat complex component)
- selenoh (selenoprotein H)
- serpinh1b (serpin peptidase inhibitor, clade H (heat shock protein 47), member 1b)
- sfrp1a (secreted frizzled-related protein 1a)
- six3b (SIX homeobox 3b)
- smarca4a (SWI/SNF related BAF chromatin remodeling complex subunit ATPase 4a)
- smo (smoothened, frizzled class receptor)
- snai1a (snail family zinc finger 1a)
- snu13b (SNU13 homolog, small nuclear ribonucleoprotein b (U4/U6.U5))
- sp9 (sp9 transcription factor)
- ssrp1a (structure specific recognition protein 1a)
- tfap2a (transcription factor AP-2 alpha)
- tfap2c (transcription factor AP-2 gamma (activating enhancer binding protein 2 gamma))
- tp63 (tumor protein p63)
- vangl2 (VANGL planar cell polarity protein 2)
- wls (Wnt ligand secretion mediator)
- wnt5b (wingless-type MMTV integration site family, member 5b)
- yap1 (Yes1 associated transcriptional regulator)
- ybx1 (Y box binding protein 1)
